Organism: Gallus gallus
Source: Gene Ontology annotations
Aspect: molecular function
Evidence codes: IEA electronic annotation

Genes annotated directly (1):
- MOCS3 (molybdenum cofactor synthesis 3): enables, IEA

GO term: molybdopterin-synthase adenylyltransferase activity
Catalysis of the reaction: ATP [molybdopterin-synthase sulfur-carrier protein]-Gly-Gly = diphosphate [molybdopterin-synthase sulfur-carrier protein]-Gly-Gly-AMP.
Identifier: GO:0061605
Parent terms: is a adenylyltransferase activity
